GO term: neuropeptide receptor binding
Species: Mus musculus
Database: Gene Ontology annotations
Description: Binding to a neuropeptide receptor.
Identifier: GO:0071855
Parent terms: is a G protein-coupled receptor binding
Child terms with annotated genes: apelin receptor binding (2); bombesin receptor binding (4); cholecystokinin receptor binding (1); galanin receptor binding (2); growth hormone-releasing hormone receptor binding (1); kisspeptin receptor binding (1); melanin-concentrating hormone receptor binding (1); melanocortin receptor binding (5); neurokinin receptor binding (3); neuropeptide Y receptor binding (3); orexigenic neuropeptide QRFP receptor binding (1); pituitary adenylate cyclase-activating polypeptide receptor binding (1); prolactin-releasing peptide receptor binding (1); somatostatin receptor binding (1); vasoactive intestinal polypeptide receptor binding (2); orexin receptor binding (1); neuromedin U receptor binding (1); corticotropin-releasing hormone receptor binding (6)
Aspect: molecular function
Evidence codes: IBA biological aspect of ancestor; IEA electronic annotation; ISO sequence orthology

Genes annotated directly (2):
- Nppa (natriuretic peptide type A): enables, IEA; ISO
- Nts (neurotensin): enables, IBA; IEA; ISO

Further genes annotated to more specific terms (36):
- a (nonagouti)
- Adcyap1 (adenylate cyclase activating polypeptide 1)
- Agrp (agouti related neuropeptide)
- Apela (apelin receptor early endogenous ligand)
- Apln (apelin)
- Cckbr (cholecystokinin B receptor)
- Crh (corticotropin releasing hormone)
- Edn1 (endothelin 1)
- Edn2 (endothelin 2)
- Edn3 (endothelin 3)
- Gal (galanin and GMAP prepropeptide)
- Ghrh (growth hormone releasing hormone)
- Gnao1 (guanine nucleotide binding protein, alpha O)
- Gnas (GNAS complex locus)
- Hcrt (hypocretin)
- Kiss1 (KiSS-1 metastasis-suppressor)
- Mrap (melanocortin 2 receptor accessory protein)
- Mrap2 (melanocortin 2 receptor accessory protein 2)
- Nmb (neuromedin B)
- Nmu (neuromedin U)
- Npy (neuropeptide Y)
- Pmch (pro-melanin-concentrating hormone)
- Pomc (pro-opiomelanocortin-alpha)
- Ppy (pancreatic polypeptide)
- Prlh (prolactin releasing hormone)
- Pyy (peptide YY)
- Qrfp (pyroglutamylated RFamide peptide)
- Shank1 (SH3 and multiple ankyrin repeat domains 1)
- Spx (spexin hormone)
- Tac1 (tachykinin 1)
- Tac2 (tachykinin 2)
- Tac4 (tachykinin 4)
- Ucn (urocortin)
- Ucn2 (urocortin 2)
- Ucn3 (urocortin 3)
- Vip (vasoactive intestinal polypeptide)
